Compound: SB-711237
Species: Homo sapiens
Database: Probes & Drugs

Targets (7):
- AKT2 (AKT serine/threonine kinase 2): inhibitor; biochemical pActivity 5.65
- COQ8A (coenzyme Q8A): inhibitor; biochemical pActivity 5.8
- ACVR1B (activin A receptor type 1B): inhibitor; biochemical pActivity 5.93
- PIM2 (Pim-2 proto-oncogene, serine/threonine kinase): inhibitor; biochemical pActivity 5.84
- PRKAG2 (protein kinase AMP-activated non-catalytic subunit gamma 2): inhibitor; biochemical pActivity 5.75
- GSK3B (glycogen synthase kinase 3 beta): biochemical pActivity 4.64
- PIK3CA (phosphatidylinositol-4,5-bisphosphate 3-kinase catalytic subunit alpha): inhibitor; biochemical pActivity 6.68
